# ZNF471 (zinc finger protein 471)

Organism: Homo sapiens
Source: ChEA3 tissue library, circulatory
Content: genes co-expressed with the factor in samples of this tissue

Co-expressed genes (300):
POTEC, NOPCHAP1, FAM228B, INTU, CCDC122, FRK, ZSCAN30, KIAA1328, RPAP2, CYP46A1, TRAPPC3L, CCDC169, SPTLC3, ATP9B, MIPOL1, NXNL2, CLN5, ABO, AP002962.1, EFHC1, PGBD2, RP11-749H20.3, ZNF280D, KPNA5, TEX35,
HTN1, FBXO15, ATP10B, FGF13, MTRFR, CFAP69, PRDM5, POU5F2, TAC4, DDHD1, TMEM212, TPRXL, SPATA6L, CCDC144A, SZT2, ZNF480, TPH2, BLOC1S6, TMEM45A, ZNF37A, NEDD4, ZDHHC15, CCDC171, RDH16, DIP2C-AS1,
TMEM182, GALR1, KCNV1, POLR1HASP, SOX5, TMC2, CCDC144BP, FSIP2, WDPCP, ASTN2, SCART1, FCRL5, ADAMTSL3, ASB4, MAGI2, ORC4, CAPS2, ZNF670-ZNF695, NUDT16L2P, ANKLE1, PCDHA4, EPPIN, STK33, CYP4F11, SFT2D2,
STK3, EFCAB6, RP11-536C10.3, SPATA6, TBC1D8B, KANSL1L, B3GAT1, RABGAP1L, PURA, ZNF264, AC024560.3, LNPEP, SRD5A1, ADAM32, SHPRH, FAM241A, GRIA1, TEX9, ZNF44, UBN2, LECT2, RP11-47I22.4, IQCF3, EYS, CCDC125,
LINC02898, CYSLTR1, ZNF529, XRCC2, BMS1P1, RP11-526A4.1, SHISA9, ERVW-1, RP11-504P24.3, ABCC9, ACSM2A, MUC20, ZNF154, EFCAB13, KLF8, TIGD1, ZNF233, SSBP2, AP3B2, SHC4, RASEF, RP11-33B1.1, ZC3H11D, UNC80, RP11-646I6.3,
CTD-2554C21.2, TBC1D32, CDKL5, CCDC148, IGFL4, OPHN1, PUS7L, PGM5P2, DPY19L2P2, ZNF91, INO80D, ZBTB37, VNN3P, DELEC1, AKR1B15, PPM1A, ZNF441, CCDC30, FAM47E, RP11-453N18.1, UTS2B, RP5-1021I20.4, ODF2L, CARINH, MKLN1,
KIAA0825, MGAT4C, MBD5, MORC4, SYN3, AL023806.1, VPS13B, TTC34, RCOR3, UGT1A7, CHP2, ZNF37BP, EFCAB3, LCLAT1, INPP4B, HEYL, GUCY1A2, N4BP2L2, FTO, A2M, ARHGEF9, ZNF445, NFX1, CYB5R4, OLA1P3,
EBF1, LASP1NB, PARP15, NHLRC2, LHFPL5, BAZ2B, PGM5, ZNF680, ZNF546, ADH4, MLYCD, GOLGA2P5, HIPK3, PLEKHA5, HTN3, ANKRD36BP2, GADL1, KMT2C, ZNF736, SPARCL1, RNPC3, ARHGAP15, TET1, RP11-1023L17.1, GAB1,
SYCP1, CC2D2B, SERPINA10, C4BPB, CFLAR, SPEF2, ZBTB44, RP11-455G16.1, SMIM8, ZNF347, STARD9, GPATCH2L, TMEM229B, SPP2, GS1-165B14.2, RP11-153M7.3, RP11-124L9.1, ARID2, PCCA, RPS4XP5, DYNAP, MYO9A, PPP2R2B, KCNT2, ZNF780B,
KIAA2012, CD180, LRRTM2, GPR155, CORIN, ZBTB20, BCO2, CHD9, JAM2, SYNPO2, ARID1B, MTCYBP32, HELB, BEST3, SOX6, RP11-124L9.2, PTAR1, BCLAF3, SMAD2, RP4-809F4.1, NDUFAF4P4, PHC3, CYB5R5, FBXL4, LPP,
HLA-L, NRXN1, MON2, KLRD1, ZNF506, NPAP1, ANKRD10, PTGR2, MTO1, ZNF75BP, PPM1L, ZNF429, C8orf34, POU2F1, RP11-9J18.1, SLFN12L, MTND4P32, HLF, ANKRD20A19P, FBXO25, MPPED2, CTD-2311M21.2, ASH1L, AGO3, AC008072.1,
L2HGDH, NF1, GABPB2, B4GALNT2, ZNF808, RGSL1, DGCR5, NTRK3, NFIA, ARHGAP26, FER, RP11-231N9.1, ZC3H6, GLB1L3, ATAD2B, BMS1P2, ZNF519, TMOD2, HTRA4, USF3, RP11-308D16.2, PPP1R12B, RORA, ZNF283, ZNF638
